Transcription factor: ZGPAT (zinc finger CCCH-type and G-patch domain containing)
Species: Homo sapiens
Database: ChEA3, GTEx co-expression library
Content: the 300 genes whose expression follows the factor's most closely across GTEx samples

Co-expressed genes (300):
LIME1, UPB1, GLYCTK, UROC1, TTC36, NR1I3, LPAL2, GBP7, ADH4, SLC22A25, TMPRSS6, CYP2D7, ADH6, ACAA1, APOC4, AFM, CYP4A22, SLC27A5, HAAO, HGFAC, ADORA2A-AS1, KLKB1, LINC02499, FETUB, C3P1,
HISLA, CYP2C9, ARID3C, ABCC6P1, FMO3, PROC, DBH-AS1, CHST13, SLC10A1, AKR1D1, SLC22A7, FTCD, GLYAT, FUOM, CYP2C8, IL27, APOM, UGT2B10, PROZ, PKLR, AGXT, SELENOO, HNF4A-AS1, F7, ACSM2A,
ABCG5, ADH1A, SLC22A1, RDH16, CLDN14, PGLYRP2, OXER1, CYP2A6, APOC3, LINC02362, DCXR, F12, SLC2A2, DMGDH, LINC02484, PAH, CYP4F3, EHHADH, PIPOX, FAM99B, SERPIND1, HAO2, SPP2, ACSM2B, ABCC6,
GCGR, PLGLA, CYP4A11, LECT2, RTP3, F13B, SMLR1, ACOX2, USH2A, HSD17B13, APOC1P1, OGFR-AS1, APOC2, TTR, PON1, APOA2, DPYS, CYP2D6, EXOC3L4, CYP4F2, MAT1A, GLYATL1, HRG, GYS2, ACOT12,
HPD, KNG1, LBX2, AHSG, SLCO1B3, A1CF, APOA1, DDTL, HAO1, ABCG8, SLC22A9, OTC, SLC38A3, LIPC, AKR1C4, ALDH8A1, LINC01780, TMEM82, BAAT, BHMT, LINC02428, ANGPTL3, LINC01831, GLTPD2, F11,
ACSM5, NAT2, NPC1L1, LGSN, NAGS, IGFALS, A1BG, TTC31, AFP, SEC14L4, RFPL4A, APOC1, KDM8, PECR, ANG, SLC28A1, CYP2E1, GCKR, ASGR1, CYP1A2, DNMT3L, KMO, PRAP1, XYLB, TFR2,
ITIH1, HSD17B6, IDO2, LINC01558, AZGP1P1, LINC01018, SERPINF2, SLC22A10, HMGCL, LBX2-AS1, CFHR2, ARMC6, CYP8B1, CA5A, LINC00939, OSGIN1, MBL2, LINC01767, SLC25A47, SLC26A1, SLCO1B7, ASGR2, DAO, LINC02027, SERPINC1,
NUGGC, MTHFS, GCHFR, GALT, SLC38A4, APOA5, F9, ITIH2, GALK1, SARDH, SLC22A24, BHMT2, CYP27A1, COLEC10, KLHL6-AS1, UGT2B7, LPA, VTN, CPS1, TDO2, PLG, LCAT, FAM99A, PRODH2, ABCC2,
ACADSB, DHTKD1, BDH1, GSTZ1, SLC25A10, AMBP, TTC38, SLC16A13, KHK, RBP4, PON3, NR1I2, MST1, SLCO1B1, APOH, SEPHS2, IGSF23, MASP2, ACBD4, UGT2B15, AGMO, LINC02453, SHFL, PLA2G12B, EMBP1,
ALB, SHMT1, GRB14, ABCC6P2, SLC30A10, F2, TMEM220, TTPA, OCEL1, ARG1, HGD, HULC, TMEM86B, CES5A, MLXIPL, SERPINA6, C8A, SLC17A9, HABP2, FBP1, NR0B2, C8G, SLC25A13, RIDA, FANCC,
PBLD, CHRNA4, ASPDH, CCS, FYB2, TAT, ECHDC2, AMDHD1, TMEM176A, ADRA1A, CPB2, MOGAT2, HNF1A, CYP2C19, CFHR3, MGMT, ADAMTS13, APCS, HPN, ASL, RBP5, TMEM220-AS1, LINC02565, LEAP2, GLS2,
CFHR1, CFHR4, SULT1A2, TM4SF4, HMGCS2, ACMSD, PCTP, NPW, SEC14L3, CYP2C18, HSD11B1, LINC00870, SERPINA11, TMEM105, GRHPR, C8B, ITIH4, PCK2, C1RL-AS1, ZBTB48, AFMID, G6PC1, C5, PCSK9, DECR2
